Organism: Homo sapiens
Source: Enrichr library Orphanet Augmented 2021
Set type: genes associated with a disease
Resource: http://www.orphadata.org/

Genes (101):
- ZNF638 (zinc finger protein 638)
- CLASP1 (cytoplasmic linker associated protein 1)
- DOP1A (DOP1 leucine zipper like protein A)
- ZNF106 (zinc finger protein 106)
- TMOD2 (tropomodulin 2)
- NR2C2 (nuclear receptor subfamily 2 group C member 2)
- CARF (calcium responsive transcription factor)
- UBXN7 (UBX domain protein 7)
- TTBK2 (tau tubulin kinase 2)
- ASH1L (ASH1 like histone lysine methyltransferase)
- MINDY2 (MINDY lysine 48 deubiquitinase 2)
- HACE1 (HECT domain and ankyrin repeat containing E3 ubiquitin protein ligase 1)
- PHF3 (PHD finger protein 3)
- RUFY3 (RUN and FYVE domain containing 3)
- UBR3 (ubiquitin protein ligase E3 component n-recognin 3)
- KIDINS220 (kinase D interacting substrate 220)
- MACF1 (microtubule actin crosslinking factor 1)
- KANSL1L (KAT8 regulatory NSL complex subunit 1 like)
- ZC3H6 (zinc finger CCCH-type containing 6)
- ZBTB37 (zinc finger and BTB domain containing 37)
- HECTD4 (HECT domain E3 ubiquitin protein ligase 4)
- BAZ2B (bromodomain adjacent to zinc finger domain 2B)
- ANKRD36 (ankyrin repeat domain 36)
- ZNF483 (zinc finger protein 483)
- PLEKHM3 (pleckstrin homology domain containing M3)
- SMG1 (SMG1 nonsense mediated mRNA decay associated PI3K related kinase)
- MYCBP2 (MYC binding protein 2)
- RAB11FIP2 (RAB11 family interacting protein 2)
- BLTP1 (bridge-like lipid transfer protein family member 1)
- WDR7 (WD repeat domain 7)
- BRAF (B-Raf proto-oncogene, serine/threonine kinase)
- KMT2C (lysine methyltransferase 2C)
- BRWD1 (bromodomain and WD repeat domain containing 1)
- AKAP11 (A-kinase anchoring protein 11)
- ZNF382 (zinc finger protein 382)
- ZNF445 (zinc finger protein 445)
- TUT4 (terminal uridylyl transferase 4)
- BRD10 (bromodomain containing 10)
- ZNF292 (zinc finger protein 292)
- ZYG11B (zyg-11 family member B, cell cycle regulator)
- MBD5 (methyl-CpG binding domain protein 5)
- CEP97 (centrosomal protein 97)
- ZDHHC17 (zDHHC palmitoyltransferase 17)
- SHPRH (SNF2 histone linker PHD RING helicase)
- SCAPER (S-phase cyclin A associated protein in the ER)
- CEP350 (centrosomal protein 350)
- MYO9A (myosin IXA)
- BPTF (bromodomain PHD finger transcription factor)
- MGA (MAX dimerization protein MGA)
- ZNF451 (zinc finger protein 451)
- GPATCH2L (G-patch domain containing 2 like)
- KPNA5 (karyopherin subunit alpha 5)
- CPLANE1 (ciliogenesis and planar polarity effector complex subunit 1)
- RICTOR (RPTOR independent companion of MTOR complex 2)
- NEK1 (NIMA related kinase 1)
- RALGAPA1 (Ral GTPase activating protein catalytic subunit alpha 1)
- ZNF236 (zinc finger protein 236)
- HMBOX1 (homeobox containing 1)
- NSD3 (nuclear receptor binding SET domain protein 3)
- APC (APC regulator of Wnt signaling pathway)
- SECISBP2L (SECIS binding protein 2 like)
- HELZ (helicase with zinc finger)
- CDKL5 (cyclin dependent kinase like 5)
- BOD1L1 (biorientation of chromosomes in cell division 1 like 1)
- CLASP2 (cytoplasmic linker associated protein 2)
- TAOK1 (TAO kinase 1)
- ZSCAN30 (zinc finger and SCAN domain containing 30)
- PHIP (PHIP subunit of CUL4-Ring ligase complex)
- ICA1L (islet cell autoantigen 1 like)
- FRYL (FRY like transcription coactivator)
- RFX3 (regulatory factor X3)
- PCM1 (pericentriolar material 1)
- ARIH1 (ariadne RBR E3 ubiquitin protein ligase 1)
- UBN2 (ubinuclein 2)
- VPS13D (vacuolar protein sorting 13 homolog D)
- TNRC6B (trinucleotide repeat containing adaptor 6B)
- PJA2 (praja ring finger ubiquitin ligase 2)
- SCAI (suppressor of cancer cell invasion)
- UNC80 (unc-80 subunit of NALCN channel complex)
- ATRX (ATRX chromatin remodeler)
- ATG2B (autophagy related 2B)
- AGO3 (argonaute RISC catalytic component 3)
- MKLN1 (muskelin 1)
- HERC1 (HECT and RLD domain containing E3 ubiquitin protein ligase family member 1)
- TOGARAM1 (TOG array regulator of axonemal microtubules 1)
- REV3L (REV3 like, DNA directed polymerase zeta catalytic subunit)
- ALMS1 (ALMS1 centrosome and basal body associated protein)
- VPS13C (vacuolar protein sorting 13 homolog C)
- STARD9 (StAR related lipid transfer domain containing 9)
- TNKS (tankyrase)
- CHD9 (chromodomain helicase DNA binding protein 9)
- DZIP3 (DAZ interacting zinc finger protein 3)
- PIKFYVE (phosphoinositide kinase, FYVE-type zinc finger containing)
- EPS15 (epidermal growth factor receptor pathway substrate 15)
- RUFY2 (RUN and FYVE domain containing 2)
- KMT2A (lysine methyltransferase 2A)
- CHD6 (chromodomain helicase DNA binding protein 6)
- INTU (inturned planar cell polarity protein)
- USP34 (ubiquitin specific peptidase 34)
- UBR1 (ubiquitin protein ligase E3 component n-recognin 1)
- HOOK3 (hook microtubule tethering protein 3)

Gene list: Spinocerebellar ataxia type 11 ORPHA:98767
